Organism: Gallus gallus
Source: Gene Ontology annotations
Aspect: cellular component
Evidence codes: IEA electronic annotation

Genes annotated directly (2):
- CCNK: part of, IEA
- CDK12: part of, IEA

GO term: cyclin K-CDK12 complex
A protein complex consisting of cyclin Kand cyclin-dependent kinase 12 (CDK12). Cyclins are characterized by periodicity in protein abundance throughout the cell cycle. Cyclin-dependent kinases represent a family of serine/threonine protein kinases that become active upon binding to a cyclin regulatory partner.
Identifier: GO:0002944
Parent terms: is a cyclin-dependent protein kinase holoenzyme complex
